hematuria
Mus musculus, Mouse Genome Informatics, Mammalian Phenotype annotations of single-gene genotypes

presence of blood in the urine

Identifier: MP:0005161
Synonyms: haematuria
Parent terms: is a abnormal urine homeostasis
Child terms with annotated genes: erythrocyturia (3)

Genes whose perturbation gives this phenotype (16):
- B4galt1 (UDP-Gal:betaGlcNAc beta 1,4- galactosyltransferase, polypeptide 1): B4galt1<tm1Yiw>/B4galt1<tm1Yiw> PMID:17255313
- Cfh (complement component factor h): Cfh<tm1Mbo>/Cfh<tm1Mbo> PMID:12091909
- Clu (clusterin): Clu<tm1Jakh>/Clu<tm1Jakh> PMID:11865066
- Col4a1 (collagen, type IV, alpha 1): Col4a1<tm1.1Ics>/Col4a1<tm1.1Ics> PMID:26260163; Col4a1<tm1.1Ics>/Col4a1<+> PMID:26260163
- Col4a3 (collagen, type IV, alpha 3): Col4a3<tm1Dec>/Col4a3<tm1Dec> PMID:8956999
- Col4a4 (collagen, type IV, alpha 4): Col4a4<m1Btlr>/Col4a4<m1Btlr> PMID:21196518; Col4a4<m1H>/Col4a4<m1H> PMID:31892712
- Col4a5 (collagen, type IV, alpha 5): Col4a5<em1Keha>/Y PMID:30582011
- Fgl2 (fibrinogen-like protein 2): Fgl2<tm1Pam>/Fgl2<tm1Pam> PMID:18097026
- Lama5 (laminin, alpha 5): Lama5<tm3Jhm>/Lama5<tm3Jhm> PMID:20150535
- Man2a1 (mannosidase 2, alpha 1): Man2a1<tm1Jxm>/Man2a1<tm1Jxm> PMID:11158608
- Mgat2 (mannoside acetylglucosaminyltransferase 2): Mgat2<tm1.1Jxm>/Mgat2<tm1.1Jxm> PMID:11805078
- Myh9 (myosin, heavy polypeptide 9, non-muscle): Myh9<tm1.1Dash>/Myh9<+> PMID:23976996
- Myo1e (myosin IE): Myo1e<tm1.1Flv>/Myo1e<tm1.1Flv> PMID:19005011
- Scarf1 (scavenger receptor class F, member 1): Scarf1<tm1Tkms>/Scarf1<tm1Tkms> PMID:23892722
- Scgb1a1 (secretoglobin, family 1A, member 1): Scgb1a1<tm1Abm>/Scgb1a1<tm1Abm> PMID:10470078
- Txnip (thioredoxin interacting protein): Txnip<tm1Jjy>/Txnip<tm1Jjy> PMID:16254043

Further genes annotated to more specific terms (2):
- Mocs2 (molybdenum cofactor synthesis 2)
- Ddr1 (discoidin domain receptor family, member 1)
